Organism: Mus musculus
Source: Alliance of Genome Resources disease annotations
Evidence codes: IEA electronic annotation

Associated genes (2):
- Kdr (kinase insert domain protein receptor): implicated via orthology, IEA based on Kdr (Rno) | marker via orthology, IEA based on KDR (Hsa)
- Vegfa (vascular endothelial growth factor A): marker via orthology, IEA based on Vegfa (Rno)

Disease: adhesions of uterus
A uterine disease that is characterized by the presence of scar tissue which attaches the uterus to another structure.
Identifier: DOID:13812
Synonyms: band of uterus; intrauterine adhesions; intrauterine synechiae
Parent terms: is a uterine disease
